Compound: SC-44463
Species: Homo sapiens
Database: Probes & Drugs

Targets (9):
- MMP9 (matrix metallopeptidase 9): inhibitor
- ADAMTS5 (ADAM metallopeptidase with thrombospondin type 1 motif 5): inhibitor
- MMP1 (matrix metallopeptidase 1): inhibitor; biochemical pActivity 8.37
- MMP8 (matrix metallopeptidase 8): inhibitor; biochemical pActivity 9.15
- MMP3 (matrix metallopeptidase 3): inhibitor; biochemical pActivity 7.52
- MMP13 (matrix metallopeptidase 13): biochemical pActivity 9.0
- MMP7 (matrix metallopeptidase 7): inhibitor; biochemical pActivity 7.52
- MMP2 (matrix metallopeptidase 2): inhibitor; biochemical pActivity 8.22
- ADAMTS4 (ADAM metallopeptidase with thrombospondin type 1 motif 4): inhibitor
